# DNA alkylation repair

Organism: Rattus norvegicus
Source: Gene Ontology annotations
Aspect: biological process
Evidence codes: IBA biological aspect of ancestor; IDA direct assay; IEA electronic annotation; ISO sequence orthology; ISS sequence or structural similarity

The repair of alkylation damage in DNA, e.g. the removal of a non-physiological alkyl group from a nucleobase. This is usually mediated by DNA alkyltransferases.

Genes annotated directly (8):
- Alkbh2 (alkB homolog 2, alpha-ketoglutarate-dependent dioxygenase): involved in, IBA; IEA; ISO
- Alkbh3 (alkB homolog 3, alpha-ketoglutarate-dependent dioxygenase): involved in, IEA; ISO
- Ascc3 (activating signal cointegrator 1 complex subunit 3): involved in, ISS; ISO
- Fto (FTO, alpha-ketoglutarate dependent dioxygenase): involved in, IEA; IBA; ISO
- Mgmt (O-6-methylguanine-DNA methyltransferase): acts upstream of or within, ISO | involved in, IDA PMID:15025514; IEA
- Otud4 (OTU deubiquitinase 4): involved in, ISO
- Usp7 (ubiquitin specific peptidase 7): involved in, ISS; ISO
- Usp9x (ubiquitin specific peptidase 9, X-linked): involved in, IEA; ISO

Identifier: GO:0006307
Parent terms: is a DNA repair
